Organism: Mus musculus
Source: MSigDB 2026.2.Mm, GO biological process

Members (393):
Scn1b, Prkca, Rpl29, Ctnna3, Scn11a, Ryr3, Npnt, Atp2b4, Kcnma1, Col6a1, Prkd1, Myh14, Cacna1d, Vps54, Pla2g6, Ptger3, Atp1b1, Sgcd, Acta2, Atp8a2, Strit1, Bbs2, Rpl17, Chrne, Tacr2,
Gata4, Pawr, Scn4b, Rpl11, Kcne2, Lmod2, Oxt, Abcc9, Kit, Adora1, Rpl24, Rgs2, Htr2b, Tacr3, Stac, Chrna3, P2rx1, Rpl8, Kcnip2, Uty, Calhm5, Grcc10, P2rx3, Adrb3, Rpl15,
Rpl36, Myh13, Tpm3, Stub1, Rpl5, Rpl37a, Ucn, Cttn, Tnnt3, Rpl27, Map2k3, Rpl27a, Fgf13, Spx, Clcn1, Rem1, Rpl10a, Gsto1, Grk2, Flna, Tnnc1, Ank2, Rpl7a, Kcnj8, Scn4a,
C3, Psen2, Vegfb, Bdkrb2, Irag1, Rpl32, Atp2a2, Hcn4, Tpm2, Myom2, Cabp7, Sod1, Edn1, Tnnt1, Cxcr4, Aldoa, Sulf2, Rpl13a, Chrm3, Dbn1, Srf, Map2k6, Lmod3, Ryr1, Actc1,
Tnnt2, Pgam2, Fkbp1b, Oxgr1, Sri, Dsg2, Lck, Dsc2, Chga, Sulf1, Drd2, Stac2, Tmod2, Rangrf, Smad5, Rpl21, Ppp1r13l, Kcna1, Pkp2, Kcne3, Kcnd3, Ptgs1, Myl6, Rock2, Jup,
Fxyd1, Itga2, Slc9a1, Atp1a2, Ghrl, Atp2b1, Tnni3, Adra1a, Adora2b, Adrb2, Tpcn2, Dlg1, Cacnb1, Prkg1, Myh7b, Rpl7, Myh4, Ednra, Agt, Synm, Cav1, Tpm4, Nedd4l, Mybpc3, Tnni3k,
Trim63, Gper1, Neurog1, Ptgs2, Srsf1, Myl3, Rpl37, Tnnc2, Scn2b, Adra2c, Car3, Tmem38a, Fkrp, Nmu, Snta1, Rpl30, Uba52, Ptafr, Cacna1g, Scn5a, Rhoa, Nkx2-5, Fam3a, Ednrb, Hdac4,
Met, Mylk, Mb, Kcnh2, Rpl26, Gdnf, Myl1, Abat, Apbb2, Kbtbd13, Rpl23, Actn2, Chrnd, Calm3, Casq1, Comp, Pde4d, Myocd, Rpl9, Rpl36a, P2rx2, Dmd, Nr4a1, Gaa, Rrad,
Cav3, Chrna1, Setd3, Htr7, Ace2, Cald1, Chrng, Rpl18a, Kcnj5, Adra1b, Rap1gds1, Rpl3l, Myom1, Bin1, Calca, Gsn, Myl6b, Ins2, Chrnb4, Csrp3, Rpl34, Anxa6, Hsp90aa1, Slc8a1, Cacna1s,
Lmod1, Homer1, Ptger4, Trpa1, Adra2a, Myl9, Sumo1, Dsp, Myh3, Eno1, Tnni2, Eef2, Rcsd1, Kcne1, Kcnq1, Ptger2, Arhgap42, Trpv1, Kcnip1, Rpl31, Ndufs6, Bmp10, Arpin, Fkbp1a, Smad7,
Akap9, Atp2a1, Jsrp1, Scn3b, Grip2, Map2k1, Pde4b, Rpl4, Zfas1, Kcne5, Mylk2, Rpl28, Myl4, Trpv4, Kcna5, Sstr2, Dock5, Ttn, Stac3, Adrb1, Ark2n, Mylpf, Selenon, Myh7, Gpd1l,
Rpl35a, Npy1r, Cert1, Rpl10, Smtn, Hsbp1, Ada, Cdk5, Cacnb2, Drd1, Ghsr, Calcrl, Adra2b, F2r, Apbb1, Ins1, Edn3, Nup155, Kcnj2, Tcap, Mkks, Rpl38, Gstm7, Tmod4, Myl2,
Tacr1, Tbx20, Akap6, Flt1, Tmem38b, Zdhhc21, Mybpc2, Rpl12, Actn3, Tmod3, Mir448, Edn2, Ddit3, Rplp0, Rplp2, Rpl23a, Gucy1a1, Myh1, Pik3ca, Oxtr, Rpl35, Cacna2d1, Cd38, Gnas, Pde5a,
Nppa, Calm1, Shc1, Myh6, Rpl41, Scnn1b, Dock4, Mybpc1, P2rx4, 3425401B19Rik, Rnf207, Tnni1, Mtor, Smpd3, Agrn, Pln, Scn10a, Rpl13, Htr2a, Slc8a3, Zc3h12a, Kcnn2, Glra1, Kcne4, Chrnb2,
Camk2d, Tshz3, Prok2, Tbxa2r, Cacna1c, Sphk1, Kcnd2, Klk1b1, Chrm2, Large1, Rplp1, Adcy10, Tpm1, Rpl6, Adgrd1, Rpl14, Stc1, Arg2, Rpl39, Trpm4, Chrnb1, Nos1, Rpl19, Htr1d, Cacng1,
Rpl18, Myh2, Ccdc78, Ryr2, Cacna1h, Scn1a, Ehd3, Atp1a1, Myh8, Tifab, Casq2, Ccn2, Tmod1, Calm2, Gja5, Dmpk, Atp1a3, Myh11

Set: GOBP_MUSCLE_CONTRACTION
muscle contraction
Exact source: GO:0006936
